microRNA set: adenylate cyclase-inhibiting adrenergic receptor signaling pathway (GO:0071881)
Species: Mus musculus
Database: miEAA, GO Annotations indirect mature

microRNAs (1):
mmu-let-7b-5p
